lymphocytic leukemia cell line
Homo sapiens, Harmonizome dataset TISSUES Experimental Tissue Protein Expression Evidence Scores

Set type: tissue
Association: protein-tissue associations by integrating evidence from experimental studies
Measurement: association by data aggregation

Genes (85):
RPL30, ARHGDIB, RPL36A, EEF2, RPS13, RPS11, RPS16, RPS15, RPS19, TMA7, LDHA, RPL41, RPL27A, RPLP2, RPLP1, RPLP0, NUP210L, PCLAF, RPS15A, NPM1, RPS18, TMSB4XP8, RPS5, RPS9, RPS8,
RPL28, RPL24, RPL27, RPL23, TPT1, RPS6, RPS7, SLC25A5, RPL14, RPL11, RPL19, PLEKHA7, FAU, HNRNPA2B1, CCND3, RPS27A, RPL10A, RPL32, CALM2, RPS23, RPS21, RPS28, RPS29, TMSB4X, RPL8,
RPL9, RPL6, RPS25, RPS24, ANP32B, RPL17P9, RPL18A, SNRPD2, TRBC1, TRBC2, YBX1, UBA52, RPL37A, RPL4, RPL5, CHCHD2P9, EEF1B2, RBFOX2, RPL37, EIF1, RPS3A, KIF23, RPL39, EIF3L, LONP1,
NONO, NOP53, RACK1, B2M, H3-5, H2AZ1, TMSB10, UBB, UBC, RPL34
